caco2
Homo sapiens, Harmonizome dataset HPA Cell Line Gene Expression Profiles

A immortal human colon-derived cell line cell that has the characteristics: Human colon carcinoma. Backup of ECA86010202. (Cell Line Ontology, CLO_0050627)

Set type: cell line
Association: gene-cell line associations by differential expression of gene across cell lines
Measurement: gene expression by RNA-seq

High expression (1249):
AAMDC, SMAD5, PHB1, MRPL22, UBE2V1, YTHDF1, VTN, POLDIP2, NOX1, ERGIC3, TAF4, GID8, SELENOS, CSE1L, SNF8, SLC46A1, HSPA4, PSMA7, AHCY, ADRM1, MTG2, ETF1, SLFNL1, CDK5RAP1, GPR83,
FAM151A, CDHR5, IHH, KPNB1, DYNLRB1, EIF2S2, VDAC1, DRICH1, ANKRD40, PRMT7, AURKA, EED, SYS1, WEE2, PDE6A, MRPL27, NDUFC2, RARS1, RPS21, SLC35B1, NAALAD2, KCNE1, PKP4, TBC1D4, SLC7A6,
STAU1, MRPS9, UBE2D2, TCOF1, PRPF6, PTCD1, HARS1, TNFAIP1, CTNNBL1, DDX27, AP1S3, ACTR5, APOBEC2, GSTM5, CPNE1, CABLES2, CENATAC, RNF121, TIMM8B, NR1I3, INMT, TSR1, LRRC59, ANKHD1, MRGBP,
SMYD4, SIK2, POLR2E, SLC2A14, DPM1, TBC1D12, HS2ST1, RPS3, SPATA2, SUCLG1, DIDO1, ZNF292, ZNF774, ARCN1, SLC2A8, ASXL1, FOXP4, CLUH, SMPD4, MRPL10, MYH7B, SLC10A1, ACVR1B, AKAP5, YWHAB,
GMEB2, UBE2C, FOXRED2, ZGPAT, GTPBP6, VIL1, ARFGAP1, TMEM97, LRRC42, YWHAE, CLPB, GYS2, TTI1, RPRD1B, ARF3, SLC25A3, CD14, GLYCTK, KALRN, TROAP, MSX1, POFUT1, EIF6, SLC7A7, TIMCC,
XKRX, TOP3A, CYP1A1, CLCN2, PGAP6, MOCS1, LRRC19, PPP6R3, ERVMER34-1, NHEJ1, VAPB, MCRS1, PDRG1, HNF4A, CHORDC1, GPR75, MRPL11, RAE1, ECHS1, PWWP2A, SLC2A3, HNF1A, TMEM185B, OSER1, ZNF511,
CAB39L, FMOD, PITPNA, BCL2L1, TBKBP1, CHMP4B, METTL16, MAP1S, LGALS2, KITLG, SLC7A9, MRPL44, TTPAL, LRP2, MRPL21, SLC39A5, CLDN2, DHX35, GPC5, ITCH, SYNPO2L, NLK, MYO1D, DNAJC5, HSPA9,
ROMO1, SPX, CYP3A5, ABCD3, WDFY1, CDC23, CDCA3, PLAGL2, ACOT7, AMN, OSBPL2, SLC39A14, ARID5B, GLTPD2, GPD1, A1CF, MORN3, TFAM, TOMM34, CLCN5, ATP5F1C, ATP11A, DNAI4, ME1, MAIP1,
TJP1, MMP24, MIPEP, MBNL3, MPC2, MRPL46, ATE1, MAPRE1, GSTP1, SLC3A1, APLP2, DNAH12, PSMD11, LARP4, TMEM126B, SPECC1, HSPD1, NFU1, RPS14, UNC5CL, NDUFS1, SELENOO, UQCC1, MYRF, ALG8,
SUCLA2, CRK, AQP11, TMEM117, IGF2, SPINK1, NCLN, SARM1, KAT14, FGF18, DMAC2, SAR1A, CANX, LGALSL, DHX37, SRA1, APOB, ARHGAP26, CGN, RNF32, LMTK1, NKD1, TAGLN, UTRN, SAP130,
PDZK1, APOA1, GLUD2, ADH6, SERPINF2, GCM1, TIMM22, EMG1, TSLIG2, UBR4, NUDT4, ATIC, DCUN1D5, DHCR7, RDH10, ATG101, SLC2A1, APOD, HSPA8, TRPC4AP, PCIF1, PPM1H, NEU1, BAAT, RBP4,
DFFA, F2, RASL12, HSPE1, ZWINT, USP27X, OIT3, SCAF11, AXIN2, TPD52L2, MYBL2, IFT52, HSPA12B, CD163, PPME1, DCDC2, SYNE4, DNAJB2, HSF2BP, CCNYL1, ASGR1, GCNT2, KIF3B, G3BP1, ABCC9,
CASK, PIK3C2A, AK8, SLC6A4, WDPCP, DIAPH1, EIF4G1, XKR9, MPZL1, CC2D2B, DAPK3, MRPS5, PPP2R1B, SERPINH1, CATSPERZ, COMMD1, PLEKHB2, NDUFA9, BTN1A1, FBXO2, TBC1D13, MERTK, FGFR4, HMGCS2, CRYBG2,
FAM222A, TOMM40L, SOAT2, STK31, LRRD1, GUCY2C, SLC35B3, PGAM5, SLC36A1, SH3BGRL2, GOLGA7, LZTS3, NPM1, MOCS3, TUBA1B, NODAL, TTLL4, PDLIM5, EPB41L5, RAC3, SYNGAP1, DOCK9, KLB, NOS2, BAMBI,
PNPO, RP2, PDP2, SLMAP, IL17RB, EHHADH, LCA5, SFXN1, GATA6, MYL6, SNRNP200, PSMB3, STRAP, RPN2, PIWIL2, PSMC4, CWC15, PDHX, ANKRD1, IPO9, RAB5IF, UPB1, AAR2, SLC26A2, ABCB1,
CCT4, ZNF335, IFFO2, OLR1, TMEM182, CNN1, SLC35A4, AHSG, TM9SF4, FAM47E, GLUD1, MRPS27, SLCO2B1, AMMECR1L, PFDN4, NCOA7, LRFN1, PROM1, MOGS, ZNF695, RGN, GORASP2, ANKAR, GSTA1, NHERF4,
FTCD, LMAN2, PAH, SLC51B, PNO1, PDHB, CCT7, FUOM, SMYD5, CTNNA1, CLINT1, TRPV3, SP5, SNX11, GFPT1, TIMM23B, LARP1, TNNC1, RIPOR1, HGD, GSS, EIF2B4, UGT1A10, RACK1, PDGFRA,
RAPH1, PCYOX1, KMT5B, CFTR, SORBS3, UGT1A3, NFS1, NBEAL1, ACHE, PPT2-EGFL8, SPTAN1, STAMBP, CYP20A1, NPC1L1, PELI1, RASGRF2, TPK1, PPP1R2, SEC24A, PAMR1, LMAN2L, SEMA4G, UCHL3, SLC19A3, BCS1L,
PPT2, PARD6B, CFAP69, MYO1A, TTR, DDX46, AREG, MAP6, RPAP1, ANGPTL3, TUBB2A, ARFRP1, UMPS, KDM6A, WWC2, TMPRSS2, SLIRP, ZMYND8, KMT2D, HKDC1, IFNGR1, TMEM11, WDR55, CYP2W1, LRRC1,
STX3, SLC26A8, APOE, NELFCD, EHBP1, PKIG, SLC1A3, CADM1, PROZ, RNF32-DT, NARS2, PAFAH1B1, SNRPB, WTIP, PKP2, RPN1, ZMAT2, MRPL47, DLX4, PDCD5, SLC43A2, PXMP4, PRPF8, CYB5B, FBXW10B,
FRMD4B, FAM3B, PDXK, EME1, CCR6, IL18BP, SOX30, RASL11A, IKZF4, PLCXD2, FRY, GAL3ST2, SMG5, EFL1, PRKAR1B, MRPS12, MORC4, ATPAF2, TLDC2, IGHMBP2, POMP, ZNF813, PARL, TUBGCP2, CCNF,
EPSTI1, SS18L1, CLDN6, SH3RF2, PUDP, PCYT2, MRS2, SMCR8, CATSPER2, IL22RA1, DUOX2, CSTF1, CRADD, GNL3L, GPR161, DDC, SLU7, PRELID3B, ZNF143, FAM186B, FRS2, PRR13, DNAH2, STOML2, DNTTIP1,
UBE2Z, CA13, DYNLL2, ZSWIM1, NUTM2G, PICALM, C4BPB, GLRX3, PSMD8, SMIM24, PTPN1, STRN3, HMGN3, ABCC2, TRMT61A, CNKSR3, SUGT1, RTN4IP1, AGT, FANCM, NDUFA2, PALM3, POTEF, THPO, KAT7,
RHPN2, CEP43, NUTM2F, CAPN12, GNAS, CALML4, PFKP, ARHGAP28, CDK8, APOM, VTI1A, CDRT15, MRPS18C, CHKA, ANKRD11, BIN1, FAM217B, BARD1, DDX19B, ZPR1, ELMO2, PRSS8, SOCS2, PRSS35, PLXNA1,
UTP4, GIPC2, PPP1CA, AMACR, NEB, TAL2, SUPT5H, FZD2, HACD2, DOK4, AK4, PCBD2, SAMD4B, SREK1IP1, STT3A, GNG13, SAMD4A, POLR1A, UQCRQ, DDX41, HIC2, RGCC, IWS1, ATP5F1E, MRPL2,
DDX21, AGMAT, LINC02693, NPR2, EPHA4, GPX3, KCNJ8, COPS3, EML4, ZFP91-CNTF, THG1L, HYAL1, RNF43, LRCH1, VWCE, KLHL35, PLEKHG6, ACBD6, ITSN1, NPRL3, KPNA3, STK24, C3orf52, REXO1, BMP2,
PLCB1, VMA12, SAMD5, PEDS1, RPA1, RAD23B, SUSD1, DGAT1, SPOP, CST3, TUBB2B, MAOB, DZANK1, SPATA25, MRPS18A, UBB, C2orf72, PELP1, NOL4L, FER, DCBLD1, ACTB, SMG6, GRK6, ARID3A,
RPL26, LSM14B, SLC35F2, FAM131B, TYRO3, PNPT1, ALDH7A1, CSNK2A2, RPL37A, CTNNAL1, DCP1A, ROR1, BAIAP2L2, HSDL2, EFNA3, ZC3H15, SP6, RPH3AL, GREB1L, MRPS7, PCBD1, STARD10, FLVCR1, RPL35, SIK3,
MRPS22, FZD5, PRRC1, CEP76, CXADR, TSNAX-DISC1, RAB1A, CYP4X1, ACVR1C, SERPINA1, FGG, ANAPC15, DDRGK1, PKDCC, NSA2, NDUFA6, EGLN2, MAP7D2, ARG2, CDC14B, PAK6, C1QTNF9B, PAX8, F10, ITGA9,
PRDM11, ZNRF3, DNA2, ATP7B, TRAPPC2L, IZUMO1, IMP4, RMDN3, PGP, CCDC87, ATP5MG, DPP4, EIF2S3, MPZL3, KCNJ13, SOX6, SULT1C2, INPP5A, MRPS6, FUT2, SLC35F5, ZAR1L, AQP7, ISM2, HIKESHI,
MED22, KNSTRN, USP22, SLC67A2, PCSK7, CMAS, SLC35D2, NCOA6, LPCAT3, PRTFDC1, LAMC1, TMEM92, PSMD7, ABCC6, FASTKD5, LETMD1, EVI5, PITX1, RPS27A, POLR2I, KMT2A, STK4, CCDC6, APOA2, LUC7L3,
ZFPM1, NDST1, TEAD3, LPP, TMEM177, TMEM200A, IL32, SPHK2, LIPG, RALY, GRIN3A, PRTG, LRBA, SFT2D2, RPL27, CBX1, SNHG32, ALG12, DUSP15, VPS18, SLC9A3, EEA1, UCKL1, RAB3IP, DUSP8,
SLC40A1, PUS7L, TLCD2, STKLD1, DDX10, RPS16, MPP7, CDH1, FARSB, PPFIA1, SLC7A6OS, SLC15A1, UGP2, EIF4A1, NUP93, KCNRG, CHI3L1, ITPKA, NEU4, PITX2, LAMB1, SKI, TBL2, DGKD, LINC02901,
GLDC, IYD, ARL17B, ARL15, CYP2C19, COX6B1, GPR35, DPEP1, BANP, SERPINA5, CLSTN2, RDM1, CUBN, SND1, PPT1, WNT11, FGB, ADORA1, NECTIN2, SEC61A2, SLC25A13, LCT, ECD, BMP4, MANBAL,
MYL9, TBL3, TOP6BL, ALKBH5, SMTNL1, STXBP6, DDX23, UGT1A6, GET4, BICC1, RBL1, COX6A1, KRAS, ATP5MK, RPS28, RRBP1, COX4I1, TMEM151A, UXS1, ATP10D, ATP5F1EP2, ANO6, C2orf15, PEX3, MAP3K1,
KCTD14, CYSTM1, RELL2, REXO2, KLK6, TMEM25, S100A10, CERS5, CYP27A1, GPATCH1, TEAD4, PET100, COX5B, ERAS, ALG1L1P, FAM174B, ADAMTSL5, RAB25, RCE1, EPB41L1, ANXA3, EPHA1, PAFAH1B2, ANXA9, CPA2,
ATF7, TMEM150A, TULP1, NOSTRIN, NPIPB4, SYCP2, PTS, ALDH1A1, CASKIN1, TIMM23, CKB, DPY30, NOP16, PITX1-AS1, HEPH, SPOPL, TMEM245, GFER, FGA, APBB2, TMEM198, DNPEP, LHX6, SUV39H2, CTSV,
LDHB, REEP6, PRELID1, SPSB2, LY75-CD302, DCTN1, CHCHD5, MRPL14, CAPN15, MLF2, PSMB7, DNMT3B, NENF, RPL21, SLC23A1, TUBB4B, DRC1, RHOBTB2, SPATA24, SORBS1, PHETA2, E4F1, UGT1A4, GUCA1B, RDX,
RPLP2, SERINC5, LIX1, VRK2, CGNL1, MTG1, RPUSD1, SNRPG, SLC2A2, SLC25A10, TRIM71, PRRG1, OTX1, SIK1, TNFRSF9, ITPKC, PRELID2, GAS8-AS1, FZD7, EIF3J, KIAA1191, YBX2, SFXN5, HPGD, MUC13,
GTPBP4, FAM222B, PAAF1, TMEM45B, PQBP1, GABARAPL1, RSPH9, CAMKV, FOLR1, CNIH4, ARFGEF2, SMYD2, ANKMY2, ATP5F1B, MAB21L4, EMC8, CDH3, HDHD3, DKK1, DGAT2, LRRN4, CNNM3, TMEM52B, GPAM, IGFL2,
WAPL, F7, ATAD3B, GCNT4, CACNA1E, RTEL1, ABCC4, SLC23A3, RPEL1, ASGR2, PPM1G, NOTUM, CEP250, RBM19, NR5A2, NUAK2, SMOX, CXCL16, SERINC3, ARID3B, ZNF573, GPC3, OXER1, ANKRD53, SLC38A9,
CHRD, POTEJ, RNASE1, IFT20, RPS6KA3, NR6A1, PEPD, LAMA1, HSPA1L, ACAT2, PFDN1, C2CD3, ATP1B1, SLC2A4RG, PAK4, ACAT1, EDC4, MYOM1, PARD3B, NUDT13, DPP3, NDUFAF7, CAMSAP3, BAG6, FLNC,
STPG4, PCP4L1, YARS2, PPFIBP1, DCUN1D2, TCF7, LLGL1, PMEL, KSR1, EDN1, GEMIN5, FOXM1, MCCC2, AFG1L, TENT4B, DRG2, HM13, MED9, GTF2H2C, E2F1, EDNRB, LAMA5, KCNV2, RAD9B, NIPAL1,
OGFR, CLEC4A, POLR2C, MRPL28, POGLUT3, CLDN7, DAB2, CCDC183, BGN, PCYT1B, CES1, SLC12A2, MFHAS1, MED10, KIF20A, FBXW12, CRYZ, COL4A6, SPATA31J1, RANBP2, BORCS5, PHF20, TJP3, OVCA2, PSEN1,
RBM4, AAMP, ISOC1, PRH2, CREG2, RERE, SUPV3L1, PSMB1, SPRN, PDCD2L, SYTL5, HNF1B, RPP30, CENPN, EGFL8, MXRA8, FARP1, LY6S-AS1, CPD, ASTE1, NPPA, EIF3C, ACD, CASQ1, TSPAN8,
ACAD11, KCNS2, TIMM50, CCNB1, CBFA2T2, ENTPD8, PCSK5, KCTD21, KRTCAP3, NKPD1, ODC1, GRHL2, GTF2H2, RASGEF1B, CNTNAP2, VPS54, CIAO1, HBA1, GAREM2, GPD2, ARMC7, CCDC148, TUBA1C, DUS2, LIN28A,
PRDM16, FABP1, TOMM5, ENTPD4, PHAX, GAN, GATC, BCL9L, UBE4A, RELL1, SNRPA1, SAMHD1, HAAO, CKS1B, HOXA1, ELP5, EXOC6B, CFAP57, PSMF1, DTX4, SACK1D, GGCX, UPK1B, TMPRSS13, ARL17A,
ZNF622, OXCT2, RAP1GAP2, KRT8, CHAD, ZNF526, DLG2, SACK1G, PRCP, HBA2, SLC5A9, C12orf75, MTFMT, CDC123, PABPC1L, UGT1A1, PALS2, ACMSD, SH3YL1, PRPF40B, NFE2L1, OCLN, ADARB1, GSTA2, FLRT3,
EREG, ORMDL2, ODR4, GJB1, CDIN1, EDC3, PTGS2, IQGAP2, PAF1, MSLN, TRIM44, PODXL, DIAPH3, DUSP16, BRSK2, RTKN, ABCB6, PWP2, CUL5, TMEM74B, MRPL51, IMMT, DRC2, FOXA3, CPLX1,
DDX52, CHMP1A, SPATA20, CTRL, SUPT6H, CMTM4, PLLP, TBCB, GFRA3, TOMM40, KCNK5, AGAP4, CDH17, TIMM13, FN1, RALGAPB, TAF3, ABCF1, C19orf47, ZNF30, HIBCH, ARSL, CNPY2, REP15

Low expression (1175):
FHOD3, PITPNC1, GNMT, FBXO43, PIERCE2, EDIL3, PLGLB2, JAM2, TMEM220, PRSS27, MEF2B, COXFA4L2, TMEM91, SMARCA2, SAMD13, PYROXD2, NHLH1, STX1B, PRKACB, CD47, C9orf40, GMEB1, PABIR1, SZT2, ZKSCAN1,
SYCE2, PDK3, DDX59, BBX, C18orf32, ZFAND5, SYF2, LRRC8C, SMC5, ACYP2, SECISBP2, BFAR, CEP78, RABGEF1, NMRK1, CCDC146, MRPS21, TMEM218, ERCC4, RPRD1A, ELK3, ZSWIM9, TSC22D3, RUSF1, TCEANC2,
ZNF34, BTN3A1, SNX29, MARF1, ZNF865, TMEM107, ERCC1, ADHFE1, KRCC1, BKGD, TMEM18, SMIM19, HMG20B, RWDD4, GTF2IRD2, RUMY2, DUSP10, LCORL, VPS13A, BRD10, EXOC1, STMP1, FAM229A, CSGALNACT2, FBXO33,
CCDC112, CROCC, ZMYM6, DCAKD, PMFBP1, CEP85L, AGO4, CCDC25, SNAPC1, CHST11, ZNG1F, USP48, EFCAB7, RIOK3, RUMY3, STRADA, PKN3, GOLGA6L4, YJU2B, CCDC30, EPM2A, MACO1, DET1, FGGY, CNIH3,
KIAA0825, WDR54, DNASE2, DCK, EDEM3, GPBP1L1, TTLL1, ANGEL2, HMGXB4, CCZ1B, LRRC17, EGR2, RGS16, PCDHGB2, IFI16, LPAR6, ARHGEF6, APOL3, CIB2, CD37, ZNF569, PPP5D1P, SLC43A3, ABI3BP, WASF3,
KATNAL2, UST, STING1, SPOCK1, SLFN13, ODAD1, ACTRT3, HAL, FOXD4L6, PILRA, PHF11, CARNMT1, IER3IP1, BET1, CCDC7, SP110, SNIP1, DTWD1, WDR91, MBLAC2, BTN3A3, FAM228B, FBXO32, PCDH12, CNOT6L,
TCAIM, GFOD1, BPGM, JAZF1, PDE6D, PIGF, ING4, VAMP2, NOL8, ELK4, NDUFA7, JKAMP, DHRS4-AS1, TMEM222, TAF6L, MXD4, MED18, MUS81, TMEM65, IARS1, POLR2K, CTBS, MTFR1L, GLI4, RFX5,
CLYBL, EVI5L, ATP7A, OMA1, ZNF575, ZNF839, DDX60L, ZC3H7A, KLHL28, MEGF9, SLC9A5, ZNF75A, GTF2IRD2B, MT2A, PIK3C3, KCTD13, STXBP1, PCMTD1, FBXL20, RBBP6, SCAMP1, ETFDH, PEF1, MICOS10-NBL1, TIGD7,
PPP1R7, PEX2, THOC2, ETV6, HYLS1, ITGA4, BEX4, ZNF304, PATL2, MAGED4B, WNK3, ZNF85, PLGRKT, JAK3, IFI44, EFCAB5, CLIC2, GNG3, ZNF382, MME, CHRM3, HHIPL2, EVC, INPP5D, THY1,
NEFH, C9orf85, RFPL3S, DEMA1, ETV1, MLF1, GARIN1A, MAGED4, APLN, TBX15, ARMH1, ADRB2, ZEB2, COL4A4, ZMAT1, PCDHB15, CLDN5, TLR6, SLC9A9, GUCY1A2, SHC4, HSDL2-AS1, ZNF528, DPY19L2, CAAP1,
MACIR, ASPHD2, ZNF862, SP140, GLT8D1, CCDC171, GOLGA8N, CYP2E1, SKOR1, MON2, JAK2, SLC24A1, ITPRIP, SLC2A13, TAF12, SSBP2, ALG10B, ABHD17B, STK39, FKSG49, C19orf73, MRPL35, AK3, EMILIN1, TMX3,
EVL, YTHDF2, AVEN, C9orf72, ZNF397, CCDC85B, POLR3GL, IFI27L1, DYNC2LI1, TIFA, AP4B1, PRKAR1A, ZNRF2, SOS2, IFT74, KIAA0586, MKRN1, WDTC1, SUGP2, DHFR2, HIVEP3, ZNF41, PRR7, PHF20L1, CCP110,
ITPR2, ARL8A, PLAA, DRC9, H2BC18, ERO1B, F8, ZNF350, PHF21A, AMY2B, MTRES1, ITGB3BP, FLT3LG, HEXD, TMA7, YPEL1, ACOX3, ZBTB7A, ZNF333, GPR155, HBP1, SLC25A40, GDPD1, HADH, ZNF24,
HPF1, TMEM267, ZCWPW2, STMN1, GIGYF1, ZNF367, PEX11B, KDSR, C18ORF21, COPS8, ZNF800, UBQLN1, SPATC1L, ACTA2, ST3GAL3, CUEDC2, NSD3, TCEANC, SLC71A2, ZNF766, CREM, LRRC24, BEX1, CTSF, CCDC73,
PKIA, EML2-AS1, RNF112, ARHGAP25, CABP7, HHIP, RAB39B, ARMH4, MMP9, EPCIP-AS1, FLACC1, HACD4, DIO2, RHD, ZNF345, ZNF518B, B3GALT4, PLXDC1, TMTC1, ADAMTS1, RASL10A, KIRREL3, PCDHB16, CD79A, RUNX2,
SEMA3E, TOX, SPARCL1, VN1R1, COL24A1, DUT, ARL14EP, SLCO3A1, CUL9, IRF2, PTMA, ZFP91, ZKSCAN7, SLC71A1, RBM44, MEAF6, ZNG1C, VPS45, MAP3K3, POLA2, IKBKB, NRDC, BLTP1, TPGS2, ZBTB33,
SLX1B, PHF6, APIP, RBM43, TATDN3, TRAPPC8, MDH1B, SEPSECS, SLC25A12, STXBP3, RMI1, DMTF1, ZNF580, STIMATE-MUSTN1, SCP2, KAT2B, TM2D1, ZNF7, DORIP1, NLRC4, PDIK1L, MARK3, CFAP418, ARLN, ZMIZ1,
UROS, SLC1A4, TMEM59, GMCL1, NAV1, HMGN4, ATP5MC2, ZIK1, BICRAL, QSOX1, TRERF1, SLC27A1, PAN2, SEPTIN2, TRNAU1AP, APRG1, FHIP2A, GIN1, GABPB2, XRN1, WDFY2, SAP30, NUCKS1, MIA3, LIAT1,
C19orf44, ZNF438, VPS28, ZNF546, MZB1, FTCDNL1, ADAM12, KLHDC1, DCN, AFF3, GPR61, GABRR2, ZSCAN18, PRKD1, CHRFAM7A, NAP1L5, GPBAR1, ZNF829, KRABD3, PPP1R3C, ADAM21, GPR179, ZFP37, CD36, ZNF321P,
ZNF568, FIBCD1, PLXNA4, COL15A1, LRRIQ1, LUM, C9orf153, FLI1, ZNF880, ZNF43, DAPP1, IRAK3, CELF5, NECAB1, LURAP1L, GJA9, ZNF582, RNF150, TAS2R31, ZNF597, EFHB, ATP13A4, RAB41, ZFP28, COX6B2,
ZNF570, TLR3, PDE1C, MIP, CHURC1-FNTB, PINLYP, CLVS1, SYT12, PRDM6, SAMD9L, ZNF726, SP140L, CEPT1, KRABD2, CD99L2, STAC3, NPL, METTL9, RNF144A, ATP6V1G2, STX5, DSE, FBXL4, HIVEP2, DGKH,
MTHFD2L, PSMA2, PPIL6, ZNG1E, SS18, PYURF, THAP6, MAT2B, CFAP97, ZHX2, SKIL, LYPLAL1, EEIG2, REX1BD, RRAGC, PAXIP1-AS2, SENP7, BTBD1, GOLGA8Q, H3C12, TINF2, SMAP2, IL16, EML5, DPP8,
NDUFA5, VPS4B, PLGLB1, STAU2, PHF2, DCAF10, HECTD2, SRGAP2, AUNIP, CCDC71L, OSTF1, PLEKHO1, PARP8, CCDC39, IFT27, PRSS53, NDST2, TRIM59, ETAA1, CHKB-CPT1B, FAM120A, BEND6, FAM227B, THAP1, DDHD1,
PPP1R12C, DNAAF9, TLE5, KLHL20, APOL2, AKR1A1, PIK3CA, ZNF337, FAM120A2P, MLANA, BNIP2, BCL2L15, RABL2B, PPIL3, AGGF1, ANKRD13C-DT, PSIP1, PIGM, SNAPC3, MYO5A, POLI, DNAH1, PRAF2, SNX32, PAIP1,
RDH5, MINAR1, TXNDC11, CDK17, ZFP41, MBD2, NPIPA5, NLRC5, INTS8, RAB33A, CLUL1, LSAMP, FLRT2, LY96, PTPN22, ANKRD20A3P, ANKRD20A4P, THBD, NEGR1, SLC6A16, LCN2, SLC13A3, CALCRL, P2RX7, ZNF474,
ABHD1, GALNT14, ADA2, PDGFD, TTLL13, ANGPTL6, PRCD, TDRP, CD22, FGF5, DPYSL4, TSHZ3, HCST, H3C13, SEMA5A, COL8A1, CACNA1A, PTTG2, SLFN12, PCDHB11, CD40, TLR4, AMZ1, ID4, IL7R,
TOX2, ELOVL2, KCNQ5, STARD9, NFKBID, PPP3CB, CEP97, OSBPL5, ZNF548, RDH14, LRRC69, TMEM50A, CHMP6, SPG21, SLC39A8, CNTD1, GLTP, GABPA, MGAT5, UFL1, MCUB, TICAM2, CEP63, SLX1A, GOLGA8O,
LRRC39, METTL6, CDC42, DTWD2, CCDC15, KRIT1, TMEM165, GOLGA8R, SMKR1, ZNF658, CPEB2, RANBP6, JMY, TMEM221, SCLT1, BCOR, ZBED6, HNRNPUL2, NIPAL2, ZNF132, AUH, MTURN, PMAIP1, ELP2, PPAN-P2RY11,
MXI1, LPXN, STRIP1, SCPEP1, COLQ, BNIP3L, FAM91A1, FAS, COL6A3, SLC35D4, TMEM160, KIAA1614, SYNC, MTERF4, ATP2B4, LRRFIP1, TBC1D32, NIBAN1, ZNF497, MOSMO, LTBP2, MAN1A2, ERV3-1, LHPP, CCDC18,
SCOC, OSCP1, ARHGEF9, DPYD, BTN3A2, FAM174A, CEP20, IL23A, GEMIN8, ISCA1, FLYWCH1, NME9, SPART, TPST2, ITGA2B, CCDC102B, ZNF134, H1-4, PIK3R3, POU6F1, CENPS, ASIC3, IKBIP, BTBD8, CDC37L1,
TRIM73, MOB3A, ELAC1, MTRNR2L2, CEP44, CORO1A, GNAZ, ADPRM, ZNF517, PKN1, C2orf42, R3HDM2, HOMEZ, POC1B-GALNT4, EVI2B, CNRIP1, ERG, MYO15A, SIGLEC10, ITGA11, IL3RA, ANKRD20A2P, ANKRD20A1, FAM27E2, CHSY3,
OSCAR, JSRP1, ZNF788P, EVA1C, APBA1, CYBB, SH2D3C, ARMCX1, FGF13, SLCO5A1, TMSB15A, MYRIP, SNAI2, MPZ, TMEM121, PPIAL4D, ZNF610, LINC01619, GIMAP2, OLFM1, LMO3, SH2D6, IFI44L, CXXC4, PPARGC1A,
SLC16A14, SLC26A7, CD96, GAS1, RERG, ARMC12, RBMS3, FPGT-TNNI3K, GBP4, BPNT2, RRAGD, TDP1, HAPSTR1, TASOR, EFR3A, MSN, STX10, CTNNBIP1, DECR1, NSD1, CCDC159, RXRB, DMC1, EFEMP2, IZUMO4,
LTAP1, EXOC3-AS1, FUZ, DSTYK, POU5F1, RXYLT1, ATP8B2, ZNF76, RNF139, STAMBPL1, RPRD2, NEMF, SMIM30, RAB29, ZC3H6, LDLRAP1, MEF2A, HNRNPK, SNX16, DNAAF10, ZNF25, ZNF749, RFK, GON7, INKA1,
LARP7, FKBP7, FBXL9P, UMAD1, MIR3654, ORAI3, TRMT5, ANTXR1, SLC35A1, MMUT, KATNBL1, EAPP, IFTAP, FAM241A, TOP2B, MAK, NUF2, DHRS4, CARF, HESX1, FIBP, PPP6R2, TBC1D10C, ARSA, CCDC62,
ITPKB, NLRX1, CCDC174, RIMBP3, TMEM175, NBN, ZNF250, RNF122, BACH2, C18orf54, TM6SF1, PDK2, GRIK5, ARIH2OS, RAD21, ATP23, PTAR1, PRORP, PARP6, METTL3, PLPP6, NDE1, ZNF772, HMGN2, WASHC5,
HSPB6, ZNF554, MIS18BP1, RPS6KA2, TP53, EXTL2, SH3BGR, MAPRE2, STON1, RBL2, SMAD2, FOSB, EYA3, TRAPPC2, EEPD1, SHANK1, MGP, SERPINB5, ABLIM2, GLRB, FANK1, LINC01590, PCDH10, KCNN1, RRH,
H4C1, CALB2, ERICH6B, IGFALS, DNAI7, HSD17B13, CSTA, ZNF365, FOXP2, MAPK10, PRRX1, FITM1, KCNJ10, KCNJ15, MMP16, CLEC2B, ADAMTS14, MEIG1, SMCO2, LXN, ATOH8, ZBTB32, SHISA7, ABCG4, NCKAP1L,
HLA-DPB1, DNALI1, ARK2C, DDO, PCDHB4, SYCP2L, DNER, ATP6V1B1, FCGR2A, ARHGAP9, AMPH, HLA-DRA, SLAMF7, SEMA3D, RASAL3, ZFP2, TMEM178A, KDM5D, DRP2, APBB1IP, SDHAF3, H2BC17, ACTR6, UBA7, KLF7,
SPIDR, PXK, KIAA1143, VPS13D, SPCS3, ANKRA2, SEPTIN6, ATG4C, NPIPA8, SSPN, DNAJC8, DMXL2, MBD1, FAM120C, BAX, TRIM74, ZNF764, SIAH1, STAT5B, SMIM8, SF3B2, FAM220A, ZNF436, APH1A, UHMK1,
CCZ1, HECA, DNAJC25-GNG10, CBX3, PTGR3, TMEM50B, GPR135, CCDC66, GRAMD1C, ZNF543, ZNF71, DYRK3, RUMY4, EFEMP1, ZRANB2, ZNF771, H3-3A, THAP5, TBC1D1, ABRAXAS2, SMIM11, RUMY1, SRSF4, TTC39C, ZNF136,
H6PD, BTF3L4, FBXO42, WASF2, CFAP44, SAMD9, UBTF, FABP5, ZNF790, IFIT5, NICN1, NAA38, ATF6, GOLPH3L, TRAPPC13, PACC1, RAD51B, ROBO4, TDRD3, RIMOC1, GRAMD4, TRAPPC2B, RPF1, GABARAP, MYO1F,
VMA21, LPIN1, CPT2, PHC2, TMBIM4, SLC22A15, CMTM6, DNAAF3, FOXD4L3, LY6G5C, SCMH1, ZXDB, TRIOBP, ETFRF1, COX16, CFAP58, FPGT, EPM2AIP1, NAF1, GBE1, GANC, SENP8, RABL2A, DDX60, CNIH2,
JUNB, EIF3F, UQCC5, PRIMPOL, CYLD, ABCD1, TAFAZZIN, ZNF619, COQ5, PBXIP1, CENPQ, PPIP5K2, POLN, LRP8, POT1, PPP3CC, SPATA7, CCDC57, L3MBTL2, ZNF213, XPC, ZNF418, MTRNR2L1, AFF2, PDPN,
PLAC9, VAV1, HLA-DQA1, IL1B, KCNN3, DRD4, PYCARD-AS1, ZNF625, CYSLTR1, NAALADL1, GUCY1B1, TNF, EFCAB6, GP6, EXTL1, SULF1, FNDC8, PALMD, EBF1, KRT14, HCAR2, SCN3A, SLC34A3, NXF3, SNHG28,
TEX56P, CYGB, HIGD1B, VEGFC, IL18R1, PRDM8, JCHAIN, HLA-DRB5, NUDT11, CCDC38, SHISA2, ADAMTSL1, PPP1R1C, SLC35G5, ZNF660, PRELP, ANKRD22, SCN2A, ADAMTS2, PLEK, CCDC110, CFHR1, FAM27D1, FAM124A, IL7,
CPAMD8, GARIN5A, IL1RN, DRC5, THSD7A, GPR85, ASIC4, BEST4, GSTT1, C1ORF134, ZNF229, AK5, C3AR1, GBP5, PRKCB, CMTM2, ATP8B3, GYPC, USP9Y, PTGER4, GGACT, C2orf76, CNTRL, ARV1, TSNAX
